Relations of Homo sapiens GOLGA6L2 in MSigDB transcription factor motif sets, through Pathway Commons

GOLGA6L2 has its expression controlled by IL10; MEIS1; PDX1; SP1; TGIF1.